SRY (Homo sapiens): relations recorded in curated interaction databases

SRY interacts with AR (BioGRID/HPRD) [PMID 11585838]; CCDC6 (BioGRID) [PMID 33961781]; EP300 (BioGRID) [PMID 15297880]; HDAC3 (BioGRID) [PMID 15297880]; KPNB1 (BioGRID) [PMID 15297880]; NHERF2 (IntAct/HPRD) [PMID 9054412, 16166090]; PCM1 (BioGRID) [PMID 33961781]; RET (BioGRID) [PMID 33961781]; SMAD3 (IntAct/BioGRID/HPRD) [PMID 15527767]; SP1 (BioGRID) [PMID 19661285]; UBR2 (BioGRID) [PMID 33961781]; WDR5 (BioGRID) [PMID 22523547]; ZNF10 (BioGRID) [PMID 19850934]; ZNF208 (BIND/HPRD) [PMID 15469996]; ZNF274 (BioGRID) [PMID 19850934]; ZNF354C (BioGRID) [PMID 19850934].